H4K20me1_myotube_hg19_1 (part 1 of 2)
Homo sapiens, Harmonizome dataset ENCODE Histone Modification Site Profiles

Set type: histone modification site profile
Association: gene-histone modification site profile associations by modification of histone near gene in cell line
Measurement: histone DNA-binding by ChIP-seq

Genes (5886):
A2M A4GALT AACS AAMP AARSD1 AASDHPPT AATF ABCA11P ABCA13 ABCA7 ABCC1 ABCC13 ABCC4 ABCD1 ABCE1 ABHD12 ABHD13 ABHD17A ABHD17C ABHD4 ABI2 ABL2 ABRAXAS1 ABTB1 ACAA1
ACAD10 ACAD11 ACADS ACADVL ACAT1 ACER3 ACIN1 ACLY ACO1 ACO2 ACOT11 ACOT2 ACOT7 ACOT9 ACOX3 ACRV1 ACSF2 ACSL4 ACSL5 ACSM3 ACTA2 ACTC1 ACTL10 ACTL6A ACTN2
ACTR1B ACTR2 ACTR3B ACTR8 ACVR1 ACVR1C ACVR2A ACVR2B ADA ADAM15 ADAM17 ADAM2 ADAM20P1 ADAM9 ADAMTS1 ADAMTS10 ADAMTS12 ADAMTS13 ADAMTS14 ADAMTS16 ADAMTS18 ADAMTS7 ADAMTS9 ADAMTSL2 ADAR
ADAT1 ADCY10 ADD1 ADGRF5 ADGRG7 ADH5 ADHFE1 ADI1 ADIG ADIPOR1 ADK ADM ADM5 ADO ADPGK ADPRM ADPRS ADRA1B ADRA2C ADRB1 ADSS1 AFDN AFDN-DT AFF1 AFG2A
AFG2B AFTPH AGBL5 AGFG2 AGO3 AGO4 AGPAT3 AGPAT4 AGPAT4-IT1 AGPAT5 AGT AGTPBP1 AGTR1 AHCTF1 AHCYL2 AHI1 AHI1-DT AHNAK2 AHRR AHSA1 AIF1L AIRIM AK1 AK2 AKAP11
AKAP12 AKAP17A AKAP19 AKAP5 AKAP8 AKAP9 AKIRIN1 AKR1B1 AKR1B10 AKR7A3 AKT1S1 AKT2 AKT3 AKTIP ALDH1A2 ALDH1B1 ALDH3A2 ALDH5A1 ALDH9A1 ALG1 ALG12 ALG13 ALG14 ALG1L2 ALG2
ALG5 ALG9 ALKBH1 ALKBH6 ALMS1 ALOXE3 ALPK3 ALS2 AMACR AMBRA1 AMDHD2 AMELY AMER1 AMFR AMIGO2 AMIGO3 AMN AMOTL1 AMPD1 AMT ANAPC10 ANAPC13 ANAPC2 ANAPC7 ANG
ANGPTL2 ANGPTL3 ANGPTL4 ANK2 ANKHD1 ANKHD1-EIF4EBP3 ANKIB1 ANKK1 ANKLE2 ANKMY1 ANKMY2 ANKRD1 ANKRD13A ANKRD16 ANKRD2 ANKRD23 ANKRD28 ANKRD29 ANKRD30BL ANKRD34A ANKRD36BP1 ANKRD37 ANKRD39 ANKRD40 ANKRD44
ANKRD54 ANKRD6 ANKRD63 ANKS1B ANO10 ANO6 ANP32B ANP32E ANTXR1 ANTXR2 ANXA1 ANXA13 ANXA2R ANXA7 AOC2 AP1AR AP1S1 AP2A1 AP2A2 AP2M1 AP2S1 AP3B1 AP3M1 AP4B1 APAF1
APBA1 APBB1 APBB3 APEX1 APH1B API5 APIP APMAP APOA5 APP APPL1 APPL2 APRT AQP11 AQP3 AQP5 AR ARAF AREL1 ARF5 ARFGAP3 ARFGEF1 ARFGEF2 ARGFXP2 ARHGAP10
ARHGAP12 ARHGAP17 ARHGAP18 ARHGAP28 ARHGAP32 ARHGAP35 ARHGAP42 ARHGAP8 ARHGDIA ARHGEF17 ARHGEF3 ARHGEF40 ARID5A ARIH2 ARIH2OS ARL1 ARL13B ARL15 ARL16 ARL2 ARL2-SNX15 ARL3 ARL4C ARL4D ARL5A
ARL5B ARL6IP5 ARL8A ARMC5 ARMC6 ARMC8 ARMCX1 ARMCX3 ARNT ARNT2 ARPC1A ARPC1B ARPC5 ARPP21 ARRB2 ARRDC1 ARRDC1-AS1 ARRDC4 ARTN ASAH1 ASAP1 ASAP3 ASB3 ASCC1 ASCC3
ASH1L ASIC1 ASIC3 ASMT ASMTL-AS1 ASNSD1 ASPA ASPHD2 ASPN ASPRV1 ASPSCR1 ASTN1 ASXL1 ASXL2 ATAD1 ATF1 ATG13 ATG14 ATG16L1 ATG2B ATG5 ATL3 ATMIN ATN1 ATOSA
ATOSB ATP11A ATP11C ATP13A1 ATP13A2 ATP1A3 ATP2B3 ATP5F1B ATP5F1C ATP5F1E ATP5MF ATP5MF-PTCD1 ATP5MG ATP5MGL ATP5MK ATP5PB ATP5PD ATP5PF ATP5PO ATP6AP1 ATP6AP2 ATP6V0A1 ATP6V0A2 ATP6V0B ATP6V0E1
ATP6V1A ATP6V1B1 ATP6V1C2 ATP6V1D ATP6V1E2 ATP6V1G2 ATP6V1H ATP7B ATP8A2 ATP8B1 ATP8B2 ATP9B ATPAF2 ATPSCKMT ATRIP ATRN ATRX ATXN3 AUH AURKA AURKAP1 AVIL AZIN2 B3GALNT1 B3GALT2
B3GALT6 B3GNT5 B3GNT6 B4GALT2 B4GALT5 BACC1 BAD BAG1 BAG2 BAIAP2L1 BANF1 BAP1 BASP1 BASP1-AS1 BAZ2A BBC3 BBLN BBOF1 BBS10 BBS12 BBS2 BBS4 BBS7 BCAN BCAP31
BCCIP BCDIN3D BCKDHB BCKDK BCL10 BCL2L13 BCL2L15 BCL2L2 BCL2L2-PABPN1 BCL3 BCL6 BCL7B BCL7C BCL9 BCL9L BCLAF3 BCORL1 BCRP2 BDH2 BDNF-AS BDP1 BECN1 BEND6 BEND7 BET1L
BEX4 BHLHE40 BHLHE41 BICC1 BICD1 BICDL1 BICDL3P BICRAL BIRC2 BIVM-ERCC5 BLOC1S1 BLOC1S1-RDH5 BLOC1S6 BLTP2 BLVRA BLVRB BMAL1 BMAL2 BMERB1 BMI1 BMP2K BMP6 BMPER BNC1 BNC2
BNIP2 BNIPL BOC BOK BOK-AS1 BOLA1 BOLA3 BOLA3-DT BOLL BOP1 BORCS5 BORCS7 BORCS7-ASMT BPI BPNT2 BRAP BRAT1 BRD10 BRD8 BRI3 BRIX1 BRMS1 BRWD1-AS1 BSDC1 BTBD19
BTBD7 BTBD9 BTD BTF3 BTF3L4 BTG3 BTN2A1 BTN3A2 BTRC BUB3 BUD23 BUD31 BYSL BZW2 C10orf71 C10orf88 C11orf42 C11orf58 C11orf91 C12orf57 C12orf60 C14orf119 C14orf132 C15orf62 C17orf100
C17orf58 C17orf78 C18orf32 C19orf25 C19orf47 C1orf122 C1orf21 C1orf216 C1orf220 C1orf50 C1orf52 C1orf56 C1QA C1QBP C1QTNF3 C1QTNF4 C1QTNF5 C20orf141 C20orf144 C20orf204 C20orf96 C21orf91 C21orf91-OT1 C22orf15 C22orf23
C22orf31 C22orf39 C2CD4A C2CD4D C2CD5 C2orf68 C2orf69 C2orf76 C3orf18 C3orf70 C4orf33 C4orf46 C4orf51 C5orf22 C5orf24 C5orf34 C6orf118 C6orf120 C6orf132 C7orf25 C8orf33 C8orf44 C8orf44-SGK3 C8orf58 C8orf76
C8orf82 C9 C9orf163 C9orf43 C9orf72 C9orf78 CA5BP1 CAAP1 CAB39 CAB39L CABLES2 CACNA2D1 CACTIN CACTIN-AS1 CACYBP CADM2 CAGE1 CALCOCO2 CALHM5 CALN1 CALR CAMK2D CAMK2G CAMKK1 CAMKMT
CAMKV CAND2 CANT1 CAP2 CAPN10 CAPNS1 CAPZA1 CAPZA3 CARD19 CARHSP1 CARNMT1 CARNS1 CASC2 CASK CASKIN2 CASP10 CASP2 CASP3 CAST CAT CAVIN2 CBFB CBL CBR1 CBX1
CBX2 CBX3P2 CBX6 CBX7 CBX8 CC2D2A CC2D2B CCAR2 CCBE1 CCDC102A CCDC117 CCDC124 CCDC126 CCDC127 CCDC134 CCDC138 CCDC149 CCDC169 CCDC169-SOHLH2 CCDC17 CCDC18 CCDC183 CCDC196 CCDC197 CCDC28A
CCDC3 CCDC32 CCDC38 CCDC43 CCDC47 CCDC51 CCDC54 CCDC63 CCDC70 CCDC71 CCDC71L CCDC77 CCDC82 CCDC85B CCDC85C CCDC86 CCDC88A CCDC89 CCDC9 CCDC90B CCDC92 CCDC93 CCDC9B CCIN CCM2
CCN5 CCNC CCND3 CCNE2 CCNF CCNG1 CCNG2 CCNH CCNJ CCNL2 CCNP CCNQ CCNT1 CCNT2 CCNYL1 CCPG1 CCR1 CCR5 CCSER2 CCT3 CCT4 CCT5 CCT6A3P CCT8 CD109
CD14 CD151 CD180 CD24 CD2AP CD300A CD300LG CD302 CD36 CD37 CD46 CD58 CD6 CD82 CD83 CD99L2 CD99P1 CDC14A CDC16 CDC26 CDC27 CDC37 CDC40 CDC42BPA CDC50CP
CDC5L CDCA4 CDCA7L CDCP1 CDH11 CDH13 CDH24 CDIPT CDK14 CDK16 CDK19 CDK2AP2 CDK4 CDK5 CDK5RAP1 CDK9 CDKAL1 CDKL1 CDKN1B CDKN2B CDKN2C CDKN2D CDNF CDON CDR2
CDS2 CDX1 CEBPZ CECR2 CELF1 CEMIP CENPB CENPK CENPN CENPS CENPS-CORT CENPT CENPW CEP112 CEP126 CEP164 CEP19 CEP250 CEP350 CEP43 CEP57 CEP57L1 CEP63 CEP76 CEP78
CEP83 CEP95 CEPT1 CERS6 CERT1 CES2 CETN1 CETN2 CETN3 CETN4P CFAP119 CFAP251 CFAP276 CFAP300 CFAP410 CFAP418 CFAP45 CFAP57 CFAP69 CFAP73 CFAP95 CFD CFDP1 CFI CFL1P1
CFLAR-AS1 CGGBP1 CHAC2 CHAF1B CHAMP1 CHCHD1 CHCHD2 CHD1 CHD1L CHD4 CHD5 CHD8 CHEK1 CHERP CHI3L1 CHI3L2 CHML CHMP1B CHMP5 CHN1 CHN2 CHODL CHP1 CHPF CHRAC1
CHRDL1 CHRM4 CHRM5 CHRNA1 CHRNA10 CHRNA5 CHRNA9 CHRNB1 CHRNB2 CHST1 CHST10 CHST14 CHST4 CHTF8 CHUK CHURC1 CHURC1-FNTB CIAO1 CIAO2B CIB1 CIB4 CIBAR1 CIBAR1-DT CIC CIDEB
CIDECP1 CILP CIMIP2B CINP CIPC CIRBP CIRBP-AS1 CIROZ CITED2 CKAP2 CKAP2L CKAP5 CKLF CKLF-CMTM1 CLASP1 CLASP2 CLASRP CLCA1 CLCF1 CLCN3 CLCN6 CLCN7 CLDN11 CLDN12 CLDN15
CLDN2 CLDN25 CLIP1 CLIP2 CLIP4 CLK2 CLK4 CLN6 CLNS1A CLOCK CLP1 CLPB CLPX CLRN1 CLRN1-AS1 CLRN3 CLSTN1 CLSTN3 CLTCL1 CLU CLUH CLXN CLYBL CMAHP CMC2
CMKLR2 CMTM2 CMTM4 CMTM5 CMTM6 CMTR1 CMTR2 CNDP2 CNGA2 CNGA3 CNIH1 CNN2 CNOT1 CNOT10 CNOT12 CNOT3 CNOT4 CNOT6L CNOT7 CNOT8 CNOT9 CNP CNPPD1 CNPY3 CNPY4
CNR1 CNST CNTF CNTROB COA4 COA5 COG1 COG2 COG3 COG4 COL12A1 COL14A1 COL15A1 COL17A1 COL18A1 COL19A1 COL21A1 COL23A1 COL25A1 COL4A3 COL4A4 COL5A2 COL5A3 COL6A1 COL6A3
COLGALT1 COMMD5 COMMD6 COMMD7 COPA COPE COPG1 COPRS COPS2 COPS9 COQ10B COQ2 COQ4 COQ6 COQ8B CORO2B COX11 COX15 COX19 COX5A COX6A1 COX6C COX7A1 COX7A2 COX7A2L
COX7B COX8A COXFA4 COXFA4L2 CP CPA4 CPA5 CPAP CPD CPED1 CPLANE1 CPOX CPSF1 CPSF2 CPSF3 CPSF7 CPT1B CRACR2A CRAMP1 CRAT CRBN CREBZF CREG1 CRELD1 CRELD2
CREM CRIP2 CRISPLD2 CRLS1 CRNDE CRTC1 CRTC2 CRTC3 CRYAB CRYBA4 CRYBB2P1 CRYBG2 CRYL1 CRYZ CSAD CSNK1A1L CSNK2A2 CSRNP1 CSRNP3 CSRP2 CST11 CST3 CST9 CSTF1 CSTF2
CSTF3 CTCF CTDSPL2 CTIF CTNNAL1 CTNNBIP1 CTR9 CTRB2 CTSA CTSG CTSK CTSL CTSLP8 CTTNBP2NL CTU2 CUEDC1 CUL2 CUL4A CUL7 CUTC CUZD1 CWC22 CXCR1 CXCR6 CYB561A3
CYB561D2 CYB5D1 CYB5R3 CYBC1 CYCS CYCSP52 CYFIP2 CYLC1 CYP1A1 CYP27B1 CYP2R1 CYP39A1 CYP46A1 CYP51A1 CYREN CYRIA CYRIB CYS1 CYTH2 CYYR1 D2HGDH DAAM2 DAB1 DAB2IP DACT1
DACT3 DAGLA DALRD3 DANCR DAPK2 DBI DBN1 DBNL DBP DCAF1 DCAF10 DCAF12 DCAF13 DCAF15 DCAF16 DCAF17 DCAF5 DCAKD DCDC1 DCLK2 DCLRE1A DCLRE1B DCLRE1C DCT DCTD
DCTN1 DCTN2 DCTN4 DCTN5 DCUN1D2 DCUN1D5 DDA1 DDAH2 DDB1 DDB2 DDC DDHD1 DDHD2 DDI2 DDIAS DDIT4 DDN DDO DDOST DDX10 DDX18 DDX19A DDX20 DDX21 DDX24
DDX27 DDX28 DDX41 DDX42 DDX46 DDX49 DDX5 DDX50 DDX51 DDX54 DDX55 DDX56 DEDD DEDD2 DEGS2 DEK DELEC1 DENND11 DENND1A DENND2A DENND3 DENND4A DENND5A DEPDC1 DEPDC4
DEPDC7 DERL1 DESI1 DGCR11 DGCR5 DGCR6 DGCR6L DGCR8 DGKD DGKE DGKQ DGKZ DHCR7 DHFR DHH DHRS11 DHRS12 DHRS13 DHRS7C DHX29 DHX32 DHX33 DHX34 DHX36 DHX38
DHX57 DIABLO DIAPH1 DIAPH3 DIDO1 DIMT1 DIPK1A DIPK2A DIS3L DISP1 DIXDC1 DKFZP434J0226 DKFZP586I1420 DLD DLEU1 DLEU2 DLG1 DLG2 DLG4 DLX2 DLX3 DMBT1 DMC1 DMD DMP1
DMRTA1 DMTF1 DMWD DMXL1 DMXL2 DNAAF1 DNAAF5 DNAAF8 DNAH10 DNAI4 DNAJA2 DNAJA3 DNAJB13 DNAJB14 DNAJC1 DNAJC10 DNAJC11 DNAJC16 DNAJC18 DNAJC2 DNAJC22 DNAJC3 DNAJC30 DNAL4 DND1
DNHD1 DNM1L DNM3 DNM3OS DNMBP DNMBP-AS1 DNTTIP2 DOCK4 DOCK7 DOCK9 DOK7 DOLK DONSON DOP1B DORIP1 DPCD DPF1 DPF2 DPF3 DPH1 DPH3 DPH3P1 DPH7 DPM3 DPP9
DPY19L3 DPY19L4 DPYD DPYSL4 DPYSL5 DR1 DRAM2 DRAXIN DRC3 DRD3 DRD4 DRG1 DROSHA DRP2 DSCR9 DSE DSEL DSN1 DSTYK DTL DTNB DTYMK DUS2 DUS3L DUSP1
DUSP11 DUSP14 DUSP16 DUSP18 DUSP28 DUSP8 DVL3 DYM DYNC1I2 DYNC1LI1 DYNC1LI2 DYNLT1 DYNLT4 DYRK1B DZANK1 DZIP1 E2F4 E2F5 EAF1 EAPP EARS2 EBAG9 EBF3 EBNA1BP2 EBP
ECEL1P2 ECI1 ECM2 ECPAS ECSCR EDC4 EDEM3 EDF1 EDN2 EDRF1 EED EEF1D EEF1DP3 EEF1G EEF2K EEPD1 EFCAB12 EFCAB14 EFL1 EFNA3 EFNA5 EFNB2 EFR3B EGOT EHBP1
EHBP1L1 EHD1 EHD4 EHMT1 EID1 EID2 EID2B EIF1AD EIF1AX EIF1AY EIF2A EIF2B1 EIF2B2 EIF2B4 EIF2S1 EIF2S3 EIF3F EIF3J EIF3K EIF3L EIF3M EIF4A1 EIF4A3 EIF4E2 EIF4EBP2
EIF4EBP3 EIF4ENIF1 ELAC1 ELANE ELAPOR1 ELAVL2 ELAVL4 ELF1 ELMO2 ELMO3 ELMOD3 ELOA ELOC ELOF1 ELP2 ELP3 EMC10 EMC2 EMC3 EMC4 EMC6 EMC7 EME2 EML4 EML6
EMP1 EMSY ENAH ENDOG ENDOU ENO1 ENO1-AS1 ENOPH1 ENOX1 ENPEP ENPP1 ENSA ENTPD3-AS1 ENTPD4 ENTPD5 ENTR1 ENY2 EOLA1 EP400 EP400P1 EPB41L4A-AS1 EPB41L5 EPCIP-AS1 EPHA8 EPHB3
EPM2AIP1 EPN2 EPS8 EPYC ERAP1 ERBB3 ERC1 ERC2-IT1 ERCC4 ERCC6L ERCC8 ERGIC3 ERH ERI1 ERICH1 ERICH4 ERLEC1 ERLIN1 ERN1 ERO1A ERP29 ERV3-1 ERVFRD-1 ERVK13-1 ESAM
ESCO1 ESD ESF1 ESM1 ESR1 ESYT1 ESYT2 ESYT3 ETF1 ETFDH ETV1 ETV3 ETV6 EVA1A EVC EVC2 EVL EWSAT1 EXD1 EXOC2 EXOC3L1 EXOSC3 EXOSC4 EXOSC6 EXOSC8
EXTL3 EYA1 EYA3 EZR F3 FAAP100 FABP1 FAF2 FAHD1 FAHD2A FAM117A FAM117B FAM120A FAM131A FAM133A FAM13A FAM13B FAM161B FAM162A FAM168A FAM171A1 FAM174B FAM174C FAM177A1 FAM186B
FAM194C FAM216A FAM219B FAM222A FAM222B FAM229B FAM32A FAM3C FAM47E FAM50A FAM53A FAM76B FAM81A FAM86EP FAM89B FAM8A1 FAM91A1 FAM9C FANCB FANCD2 FANCM FANK1 FARP1 FARP2 FAS
FAS-AS1 FASN FASTKD3 FAT4 FAU FAXDC2 FBH1 FBL FBLN1 FBN1 FBRS FBXL12 FBXL18 FBXL19 FBXL19-AS1 FBXL20 FBXL22 FBXL4 FBXL5 FBXL6 FBXO22 FBXO22-AS1 FBXO24 FBXO27 FBXO3 FBXO34
FBXO38 FBXO42 FBXO46 FBXW2 FBXW7 FBXW8 FCAMR FCF1 FCHO2 FCRLA FCRLB FCSK FDX1 FERMT1 FEZ2 FGD1 FGD2 FGD6 FGF1 FGF2 FGFBP2 FGFR1OP2 FH FHL2 FHL3
FHL5 FIBP FILIP1 FIRRM FIZ1 FJX1 FKBP11 FKBP14 FKBP15 FKBP1AP1 FKBP3 FKBP4 FKBP8 FLAD1 FLJ37035 FLJ42351 FLJ42393 FLNB FLOT2 FLRT1 FLRT2 FLVCR2 FLYWCH1 FMC1 FMNL2
FMO5 FMR1 FMR1-AS1 FN3KRP FNBP1 FNBP1L FNBP4 FNDC3A FNTA FOS FOXC1 FOXJ1 FOXM1 FOXN2 FOXQ1 FOXRED1 FOXS1 FPR1 FRAT2 FRG1 FRMD4A FRMD6 FRMD8P1 FRY FSAF1
FSCN1 FSCN3 FSD1L FSD2 FSHR FST FTL FTO FTSJ1 FTSJ3 FUBP3 FUCA2 FUNDC2 FURIN FUT2BP FUT8 FXN FXR2 FYRD1 FZD1 FZD7 G2E3 G6PC3 GABARAP GABBR2
GABPA GABPB1 GABPB1-IT1 GABPB2 GABRA1 GABRR1 GADD45A GADD45B GADD45G GADL1 GAK GAL3ST1 GALK1 GALK2 GALNS GALNT1 GALNT15 GALNT17 GALNT9 GALR3 GALT GAN GANAB GAPVD1 GAR1
GAREM1 GARIN1A GARIN2 GARIN3 GARIN4 GARIN5A GARNL3 GARRE1 GAS2L1 GAS2L3 GAS6 GATA3 GATB GATD3 GBA1LP GBA2 GBA3 GBE1 GBP2 GBP5 GBP6 GBX1 GCAT GCH1 GCLC
GCNA GDA GDAP2 GDF15 GDI1 GDPD5 GDPGP1 GEN1 GET4 GFER GFI1B GFOD2 GFPT2 GFUS GGA2 GGA3 GGACT GGH GGN GGT1 GHR GHRLOS GID4 GID8 GIGYF1
GIMAP7 GIN1 GINM1 GIPC1 GIT2 GJA5 GJA9 GJA9-MYCBP GJB2 GJC1 GJC2 GJD4 GK5 GLCCI1 GLCE GLE1 GLI4 GLIPR2 GLIS3 GLRB GLRX GLRX3 GLRX5 GLS2 GLT8D1
GLT8D2 GLTP GLUD1 GLYR1 GMFB GMPPA GMPPB GMPR GMPR2 GMPS GNA14 GNAI1 GNAI2 GNAQ GNAS GNAT2 GNB4 GNB5 GNE GNG5 GNL2 GNL3 GNPAT GNPDA1 GNPDA2
GNPNAT1 GOLGA3 GOLGA5 GOLGA7B GOLGB1 GOLM1 GOLM2 GOLT1B GON7 GOPC GORASP1 GOT2 GP1BB GPALPP1 GPAT3 GPAT4 GPATCH11 GPBAR1 GPC2 GPC5 GPCPD1 GPD2 GPI GPN2 GPN3
GPR108 GPR135 GPR137 GPR137B GPR137C GPR146 GPR151 GPR153 GPR155 GPR156 GPR157 GPR18 GPR20 GPR21 GPR22 GPR75 GPR75-ASB3 GPR85 GPRASP1 GPRC5D GPRIN3 GPSM2 GPX1 GPX2 GPX3
GPX4 GPX8 GRAMD1A GRAMD1B GRAP2 GRHL3 GRIN2B GRK2 GRK4 GRK5 GRK6 GRN GRSF1 GSK3A GSKIP GSPT2 GSTA4 GSTCD GSTK1 GSTO1 GTF2A1 GTF2B GTF2E2 GTF2F2 GTF2H3
GTF2H5 GTF2I GTF3A GTF3C1 GTPBP1 GTPBP4 GUCD1 GUCY2F GUSBP4 GYG1 GYG2 GYG2P1 GYPC GYS1 H1-2 H1-4 H1-5 H2AC11 H2AC14 H2AC16 H2AC18 H2AC19 H2AC20 H2AC21 H2AC4
H2AC7 H2AC8 H2AX H2BC10 H2BC11 H2BC14 H2BC20P H2BC21 H2BC3 H2BC5 H2BC6 H2BC7 H2BC8 H3C11 H3C2 H3C3 H3C4 H3C6 H3C8 H4C1 H4C12 H4C16 H4C2 H4C3 H4C4
H4C8 HABP4 HACE1 HACL1 HACL2 HADHA HADHB HAGH HAPLN3 HARBI1 HASPIN HAUS2 HAUS4 HBA1 HBG2 HBQ1 HBS1L HCFC1 HCFC1R1 HCFC2 HCG18 HCN3 HDAC10 HDAC3 HDAC4
HDAC8 HDHD5-AS1 HDIP1 HDLBP HEATR3 HEATR5A HEATR5B HEATR6 HEATR9 HECTD1 HECTD2 HECTD3 HECTD4 HECW1 HECW2 HEG1 HELB HELLS HELZ HEPN1 HERC3 HERC5 HERPUD2 HES1 HES7
HEXA HEXA-AS1 HEXB HEY2 HGS HGSNAT HHIP HHIPL2 HIF1AN HIGD2A HIGD2B HINFP HINT1 HINT2 HIP1 HIP1R HIRIP3 HIVEP1 HIVEP2 HIVEP3 HJV HK3 HKDC1 HLA-E HLX
HMCES HMGA1P7 HMGB1 HMGB2 HMGCS2 HMGN2 HMGN4 HMGXB3 HNMT HNRNPA1L2 HNRNPD HNRNPU HNRNPUL2 HNRNPUL2-BSCL2 HOMER1 HOMER2 HOMER3 HOTAIR HOXA10 HOXA10-HOXA9 HOXA3 HOXA9 HOXB3 HOXC10 HOXC8
HP1BP3 HPD HPF1 HPS4 HPS6 HRAS HRC HRCT1 HRH1 HS2ST1 HS3ST3B1 HSBP1 HSCB HSD17B1 HSD17B11 HSDL1 HSDL2 HSF1 HSF2 HSF2BP HSP90AB3P HSPA13 HSPA14 HSPA6 HSPB2
HSPB2-C11orf52 HSPB3 HSPB8 HSPBAP1 HSPD1 HSPE1 HSPE1-MOB4 HSPH1 HTATSF1 HTR1D HTR3A HTT HTT-AS HUNK HUS1 HYCC1 HYKK HYPK ICA1L ICE2 ICMT ICOSLG ID1 ID2 ID3
ID4 IDE IDH1 IDH2 IDH3A IDH3B IDI1 IER3 IER3IP1 IER5L IFFO2 IFI16 IFI27L1 IFI27L2 IFI6 IFIT1 IFIT2 IFIT3 IFIT5 IFNA8 IFNAR1 IFNAR2 IFRD2 IFT122 IFT140
IFT25 IFT52 IGBP1 IGF1 IGFBP1 IGFBP6 IGFBPL1 IGFL4 IGSF23 IGSF6 IK IKBIP IL10RB IL11RA IL12A IL13RA1 IL13RA2 IL16 IL17D IL17RA IL17RD IL1R1 IL1RAP IL20RA IL21
IL21R IL23A IL31RA IL32 IL4 IL6 IL6R IL6ST ILDR2 ILF2 ILK ILRUN IMP4 IMPACT INAFM1 INCA1 INE1 INF2 ING1 ING2 ING3 ING5 INHBA INKA1 INKA2
INMT INMT-MINDY4 INO80 INO80E INPP1 INPP4B INPP5E INPP5F INPP5K INTS10 INTS12 INTS13 INTS14 INTS2 INTS6 INTS7 INTS8 IP6K1 IPMK IPO11 IPO4 IPO9 IQCK IQCN IRAG1-AS1
IRF1 IRF2BP2 IRF5 IRX5 ISCA1 ISCA2 ISG20 ISG20L2 ISOC2 IST1 ISY1 ISY1-RAB43 ISYNA1 ITCH ITFG2 ITGA7 ITGA9 ITGB1BP1 ITGB1BP2 ITGB2 ITGB3 ITGB5 ITGB7 ITGBL1 ITIH4
ITM2B ITPK1 ITPK1-AS1 ITPKC ITPR2 IVD JADE1 JAZF1 JAZF1-AS1 JKAMP JMJD1C JOSD1 JPH1 JPT1 JPT2 JRKL JUNB KALRN KANSL2 KANSL3 KAT14 KAT2B KAT6B KAT8 KATNB1
KATNBL1 KATNIP KBTBD2 KBTBD3 KBTBD4 KCNAB2 KCNB1 KCNE2 KCNH2 KCNH3 KCNH4 KCNIP2 KCNJ13 KCNJ18 KCNJ2 KCNJ6 KCNK1 KCNK15 KCNK4 KCNK7 KCNMB3 KCNQ3 KCNS1 KCTD1 KCTD18
KCTD2 KCTD20 KCTD3 KCTD6 KDELR1 KDF1 KDM1B KDM2A KDM4C KDM5A KDM5D KDM6B KDM7A KDSR KERA KHK KIAA0408 KIAA0513 KIAA0586 KIAA0825 KIAA0930 KIAA1191 KIAA1549 KIAA1671 KIAA1958
KIF13B KIF1C KIF20A KIF21A KIF23 KIF27 KIF3A KIFAP3 KIFC3 KIN KISS1 KITLG KLF3 KLF5 KLF9 KLHDC10 KLHDC2 KLHDC3 KLHDC9 KLHL11 KLHL17 KLHL2 KLHL21 KLHL23 KLHL26
KLHL30 KLHL4 KLHL40 KLHL8 KLKB1 KLRC1 KLRG2 KMT2D KMT5C KNL1 KNOP1 KNSTRN KPNB1 KRABD2 KRABD5 KRAS KRI1 KRIT1 KRT10 KRT5 KRT6A KRTAP20-1 KRTAP27-1 KRTAP4-12 KRTAP5-10
KTI12 KTN1 KTN1-AS1 L1CAM L3HYPDH L3MBTL2 LACTB2 LAG3 LAGE3 LAMP2 LAMTOR1 LAMTOR2 LAMTOR3 LAMTOR5 LAP3 LAPTM5 LARP4 LARP6 LARP7 LAS1L LATS1 LAYN LBR LCAT LCE3A
LCMT1 LCMT2 LCNL1 LCTL LDHA LDHB LDLR LDLRAD3 LDLRAD4 LEAP2 LEFTY1 LEMD2 LEO1 LEPROTL1 LETMD1 LGALS1 LGALS3 LGALS8-AS1 LGALSL LGI2 LGMN LHFPL6 LHX3 LIG4 LIMA1
LIMCH1 LIMD2 LIMK2 LIN54 LIN7B LIN7C LINC00102 LINC00111 LINC00114 LINC00163 LINC00265 LINC00273 LINC00290 LINC00304 LINC00324 LINC00474 LINC00486 LINC00515 LINC00589 LINC00596 LINC00652 LINC00685 LINC00852 LINC01011 LINC01465
LINC02210 LINC02693 LINC02817 LINC02902 LINC03033 LINC03042 LIPG LIPJ LIPT2 LIX1L LMNA LMNB2 LMO4 LMTK2 LNP1 LNX2 LOC100128239 LOC100128288 LOC100128531 LOC100129046 LOC100129148 LOC100129361 LOC100130880 LOC100130950 LOC100131564
LOC100131655 LOC100132356 LOC100132891 LOC100192426 LOC100270746 LOC100270804 LOC100271832 LOC100272217 LOC100287944 LOC100288842 LOC100288846 LOC100289230 LOC100335030 LOC100379224 LOC100505474 LOC100505782 LOC100505795 LOC100506023 LOC100506083 LOC100506085 LOC100506178 LOC100506207 LOC100506314 LOC100506321 LOC100506548
LOC100506730 LOC100506801 LOC100506895 LOC100507053 LOC100507156 LOC100507346 LOC100507462 LOC100507634 LOC100652768 LOC100652770 LOC145474 LOC145837 LOC148413 LOC150935 LOC153684 LOC153910 LOC155060 LOC157273 LOC158435 LOC220729 LOC284009 LOC284023 LOC284578 LOC284648 LOC285593
LOC286190 LOC286238 LOC339298 LOC339807 LOC339874 LOC344967 LOC389247 LOC389332 LOC401463 LOC440028 LOC440700 LOC641367 LOC642852 LOC643542 LOC643770 LOC644656 LOC644961 LOC646214 LOC646471 LOC646626 LOC646862 LOC647323 LOC653513 LOC653653 LOC727710
LOC727896 LOC728084 LOC728730 LOC728752 LOC728819 LOC729603 LOC729609 LOC729950 LOC730101 LOC731424 LOC93432 LOH12CR2 LONP2 LOXL2 LOXL3 LOXL4 LPAR4 LPCAT1 LPCAT2 LPCAT3 LPIN2 LRBA LRCH3 LRCH4 LRFN3
LRG1 LRIF1 LRIG2 LRP5L LRP6 LRPAP1 LRPPRC LRR1 LRRC14 LRRC15 LRRC17 LRRC2 LRRC24 LRRC32 LRRC3C LRRC41 LRRC42 LRRC57 LRRC59 LRRC71 LRRC8D LRRIQ1 LRRN4CL LSG1 LSM12
LSS LTAP1 LTB4R LTB4R2 LTC4S LTK LTN1 LTO1 LTV1 LUC7L2 LURAP1L LY6E LY6E-DT LY96 LYAR LYN LYNX1 LYPD5 LYPD6 LYPLA2 LYRM2 LYRM9 LYSET LYSMD3 LYVE1
LYZL4 LZTS1 LZTS3 M6PR MAB21L3 MACIR MAEA MAF1 MAFK MAGED2 MAGI1 MAGI2 MAGI3 MAGT1 MALSU1 MAMDC4 MAML1 MAML3 MAN2A2 MAN2C1 MANBA MAP1A MAP1B MAP1S MAP2K1
MAP2K5 MAP2K7 MAP3K11 MAP3K14 MAP3K8 MAP4K1 MAP4K3 MAP6D1 MAP7 MAP7D2 MAPDA MAPK13 MAPK15 MAPK1IP1L MAPK3 MAPK8IP1 MAPK9 MAPKAPK5-AS1 MAPKBP1 MARCHF11 MARCHF3 MARCHF4 MARCHF6 MARCKSL1 MARF1
MARK2 MARS1 MARS2 MARVELD2 MAS1 MAST2 MAT2B MATCAP1 MAX MB MBD1 MBD2 MBD3 MBD4 MBD6 MBL1P MBLAC2 MBNL2 MBOAT4 MBP MBTD1 MBTPS2 MC1R MCC MCEE
MCF2L MCF2L-AS1 MCFD2 MCHR1 MCM3AP MCM3AP-AS1 MCM4 MCM8 MCM9 MCRIP1 MCRIP2 MCTS2 MCUB MCUR1 MDFIC MDH1 MDH2 ME2 MEA1 MEAF6 MECR MED1 MED10 MED14 MED17
MED20 MED23 MED25 MED26 MED28 MED31 MED4 MED6 MED8 MEGF11 MEGF8 MEGF9 MEIS3 MELTF MEOX1 MEPCE MESD METAP1 METAP2 METTL13 METTL14 METTL16 METTL18 METTL21C METTL25B
METTL26 METTL2B METTL3 METTL4 METTL6 METTL8 MFAP1 MFAP2 MFF MFHAS1 MFN1 MFN2 MFRP MFSD2A MGAT1 MGAT2 MGAT5 MGC12916 MGC16142 MGP MGRN1 MGST3 MIA-RAB4B MIA3 MIB1
MIB2 MICAL1 MICAL2 MICALL1 MICU1 MICU2 MIDEAS MIDN MIEF1 MIEN1 MIER1 MIER2 MIGA1 MIMS1 MIMS2 MINAR1 MINDY1 MINDY2 MINDY4 MINPP1 MIR100 MIR100HG MIR106B MIR1181 MIR1197
MIR1205 MIR1206 MIR1224 MIR1225 MIR1226 MIR1229 MIR1231 MIR1234 MIR124-3 MIR1243 MIR1248 MIR1249 MIR1252 MIR125B2 MIR1260B MIR1264 MIR1277 MIR1278 MIR1279 MIR128-1 MIR1282 MIR1286 MIR1287 MIR1288 MIR1292
MIR1304 MIR1306 MIR1307 MIR130A MIR1322 MIR133A1 MIR134 MIR136 MIR1469 MIR148B MIR149 MIR1537 MIR1539 MIR155 MIR17 MIR17HG MIR181A1 MIR181A2HG MIR181B1 MIR185 MIR186 MIR188 MIR18A MIR190A MIR191
MIR1912 MIR1913 MIR1915 MIR1915HG MIR193A MIR193B MIR196A2 MIR197 MIR199A2 MIR19A MIR19B1 MIR206 MIR20A MIR21 MIR2110 MIR22 MIR221 MIR222 MIR2276 MIR2277 MIR23A MIR23AHG MIR24-2 MIR2467 MIR25
MIR26A1 MIR27A MIR2861 MIR296 MIR298 MIR299 MIR29B2 MIR29C MIR301A MIR3064 MIR30A MIR30B MIR30C1 MIR30C2 MIR30E MIR3121 MIR3125 MIR3126 MIR3129 MIR3130-1 MIR3130-2 MIR3134 MIR3136 MIR3140 MIR3146
MIR3155A MIR3155B MIR3157 MIR3158-1 MIR3158-2 MIR3160-1 MIR3160-2 MIR3162 MIR3165 MIR3170 MIR3173 MIR3176 MIR3177 MIR3182 MIR3189 MIR3190 MIR3191 MIR3192 MIR3193 MIR3198-1 MIR3200 MIR3202-1 MIR3202-2 MIR320B1 MIR320B2
MIR320C2 MIR323A MIR323B MIR324 MIR326 MIR329-1 MIR329-2 MIR335 MIR33A MIR340 MIR345 MIR3605 MIR3609 MIR3613 MIR3615 MIR3618 MIR362 MIR3648-1 MIR3649 MIR3654 MIR3655 MIR3656 MIR365A MIR365B MIR3660
MIR3668 MIR3677 MIR3679 MIR3680-1 MIR3684 MIR3687-1 MIR3688-1 MIR3688-2 MIR369 MIR3691 MIR3692 MIR374B MIR374C MIR377 MIR380 MIR382 MIR3914-1 MIR3914-2 MIR3925 MIR3926-1 MIR3926-2 MIR3939 MIR3960 MIR3974 MIR3978
MIR409 MIR410 MIR411 MIR412 MIR421 MIR424 MIR425 MIR4253 MIR4257 MIR4263 MIR4265 MIR4268 MIR4269 MIR4270 MIR4273 MIR4276 MIR4284 MIR4289 MIR4290 MIR4292 MIR4301 MIR4307 MIR4312 MIR432 MIR4325
MIR4426 MIR4434 MIR4437 MIR4440 MIR4449 MIR4451 MIR4453 MIR4453HG MIR4457 MIR4458 MIR4460 MIR4469 MIR4474 MIR4476 MIR4479 MIR4484 MIR4486 MIR4492 MIR4497 MIR4498 MIR450A1 MIR450A2 MIR450B MIR4511 MIR4521
MIR4522 MIR4526 MIR4529 MIR4530 MIR454 MIR455 MIR4633 MIR4637 MIR4638 MIR4639 MIR4642 MIR4644 MIR4646 MIR4648 MIR4651 MIR4653 MIR4654 MIR4657 MIR4658 MIR4659A MIR4659B MIR4665 MIR4667 MIR4678 MIR4680
MIR4681 MIR4687 MIR4690 MIR4698 MIR4706 MIR4707 MIR4709 MIR4711 MIR4712 MIR4715 MIR4716 MIR4721 MIR4722 MIR4723 MIR4725 MIR4726 MIR4730 MIR4731 MIR4738 MIR4743 MIR4744 MIR4745 MIR4746 MIR4749 MIR4751
